DNA-binding transcription factor activity RNA polymerase II-specific
Mus musculus, miEAA, miRPathDB GO Molecular function mature

microRNAs (4):
- mmu-miR-1932
- mmu-miR-369-5p
- mmu-miR-450a-5p
- mmu-miR-713
